PMC11277296__F2
Homo sapiens, Harmonizome dataset PFOCR Pathway Figure Associations 2024

Mechanisms of mitochondrial dysfunction (Pathway Figure Optical Character Recognition, )

Study: PMC11277296
Link: https://pfocr.wikipathways.org/figures/PMC11277296__F2.html
Set type: pathway
Association: protein-pathway associations extracted from figures in published literature
Measurement: association by literature curation

Genes (15):
TBK1, BID, CGAS, HTRA2, MFF, OPA1, ENDOG, IRF3, MFN2, MFN1, BAX, NLRP3, FADD, FIS1, TRADD
